Organism: Homo sapiens
Source: Harmonizome dataset GeneSigDB Published Gene Signatures
Set type: PubMedID
Association: gene-PubMedID associations by PubMedID of publication reporting gene signature
Measurement: association by data aggregation

Genes (250):
AASS, ABAT, ABCB11, ABCB4, ABCG2, ABCG5, ABCG8, ACAT2, ACO2, ADGRE1, ADH4, AFM, AGXT, AKR1C4, ALAS1, ALAS2, ALDH1B1, ANGPT4, ANGPTL4, ANKHD1, APCS, APOA4, APOC2, APOM, AQP4,
AQP8, ARRDC2, ARRDC3, ASIC2, ASL, ATF5, ATP1B3, BCL7C, BTG2, C11orf97, C1QA, C1QB, CA3, CASP6, CCND1, CD163, CD36, CD37, CD44, CD5L, CDH1, COL4A2, COMT, COQ7, COX15,
CPEB2, CSF1R, CSRP3, CTSC, CTSL, CTSS, CXCL12, CXCL13, CXCL9, CYBB, CYP17A1, CYP1A2, CYP26A1, CYP27A1, CYP2C8, CYP2G1P, CYP4F12, CYP51A1, CYP8B1, DAP, DBT, DCT, DDAH1, DDIT4, DEPP1,
DEXI, DIO1, DLST, DMBT1, DNMBP, DUSP1, DUSP6, ECE1, EFHD2, EGR1, ELOVL6, ENPEP, ESRRA, ETFBKMT, ETNPPL, F2R, FABP1, FABP4, FASN, FCER1G, FCGR2A, FDPS, FLRT2, FMO3, FMO5,
FN1, FOS, FTCD, G0S2, G6PC1, GADD45G, GBE1, GCK, GDF15, GLO1, GLS2, GLUL, GPD2, GSTA2, GSTM3, GSTT2, GULOP, H1-2, HAL, HAO1, HERPUD1, HGFAC, HLA-A, HLA-DQA1, HLA-DQB1,
HLA-DRB5, HMGCR, HMGCS1, HMGN2, HNRNPDL, HSF1, HSPA14, IDI1, IER2, IFI16, IFRD1, IGF2-AS, IGFBP3, IL1R1, IRF2BP2, IRF2BPL, IRF7, IRS1, ITGB2, IVD, JCHAIN, JUN, KCND2, KCNK5, KHK,
KLF15, KPNB1, LAPTM5, LDHD, LDLR, LECT2, LGALS8, LGMN, LIFR, LIPC, LIPG, LPIN1, LPL, LURAP1L, LY6E, LY86, MAFB, MARCO, MBL2, MERTK, MPEG1, NAT8, NCOA2, NFKBIA, NNMT,
NOCT, NPR2, NR0B2, NR1I2, NREP, NRN1, NSDHL, OVOS2P, PEX11G, PGM3, PI4K2B, PIM3, PLAC8, PLPP3, PLTP, PPIF, PPP1R3B, PPP1R3C, PRODH, PRXL2A, PSMD9, PTP4A1, PTPRC, QPRT, RBM3,
RBP1, RDH16, RGS16, RGS5, RHBG, RNASE4, S100A10, SAA1, SAA2, SAA4, SCARB1, SCPEP1, SDS, SERPINA10, SERPINA6, SLC16A10, SLC20A1, SLC22A1, SLC2A2, SLC35G1, SLC38A2, SLC3A1, SLC40A1, SLC7A2, SOX3,
SPARC, SREBF1, ST6GAL1, SUSD6, TCIM, TDO2, TERF1, TFRC, TGFBI, TGFBR2, THAP4, THRSP, TMSB10, TMSB4X, TOMM40, TP53INP1, TRPC2, TXNIP, TYROBP, USP2, VCAM1, VPS11, VWA8, ZFP36, ZPR1

Gene set: 16423883-Table2S
Study: PMID:16423883
Link: http://genesigdb.org/genesigdb/signaturedetail.jsp?signatureId=16423883-Table2S
